chemokine binding
Xenopus tropicalis, Gene Ontology annotations

Binding to a chemokine. Chemokines are a family of small chemotactic cytokines; their name is derived from their ability to induce directed chemotaxis in nearby responsive cells. All chemokines possess a number of conserved cysteine residues involved in intramolecular disulfide bond formation. Some chemokines are considered pro-inflammatory and can be induced during an immune response to recruit cells of the immune system to a site of infection, while others are considered homeostatic and are involved in controlling the migration of cells during normal processes of tissue maintenance or development. Chemokines are found in all vertebrates, some viruses and some bacteria.

Identifier: GO:0019956
Parent terms: is a cytokine binding
Child terms with annotated genes: C-C chemokine binding (20); C-X3-C chemokine binding (1)
Aspect: molecular function
Evidence codes: IEA electronic annotation

Genes annotated directly (2):
- ackr3 (atypical chemokine receptor 3): enables, IEA
- ackr4 (atypical chemokine receptor 4): enables, IEA

Further genes annotated to more specific terms (20):
cxcr5, ccr7, cxcr4, ccr6, ccr3, rxfp4, ccr2, ccr9, bdkrb2, cxcr3, agtr2, aplnr, LOC101733812, itgb1, LOC100491716, agtr1, ccr8, gpr25, ccr10, cxcr2
